# Gpc1

Organism: Mus musculus
Source: miEAA, miRTarBase mature

microRNAs (2):
- mmu-miR-149-5p
- mmu-miR-324-3p
